Structure: M.vrpaapa nucleus
Species: Caenorhabditis elegans
Database: WormBase anatomy annotations
Description: nucleus of pedigree M.vrpaapa
Identifier: WBbt:0002236
Parent terms: is a nucleus; is a Nucleus; part of M.vrpaapa

Genes expressed here (1):
- sem-2 (Transcription factor sem-2): WBPaper00038130
